Organism: Nakaseomyces glabratus CBS 138
Source: Gene Ontology annotations
Aspect: biological process
Evidence codes: IEA electronic annotation

Genes annotated directly (1):
- CAGL0L02211g: acts upstream of or within, IEA

Further genes annotated to more specific terms (16):
- APS1 (Aps1p)
- CAGL0A02629g
- CAGL0C04719g
- CAGL0D02420g
- CAGL0D04246g
- CAGL0H05181g
- CAGL0H10428g
- CAGL0I06402g
- CAGL0J04488g
- CAGL0K00869g
- CAGL0K02761g
- CAGL0L09020g
- DID4 (ESCRT-III subunit protein DID4)
- SNF7 (ESCRT-III subunit protein SNF7)
- VPS24 (ESCRT-III subunit protein VPS24)
- VPS27 (ESCRT-0 subunit protein VPS27)

GO term: endosomal transport
The directed movement of substances mediated by an endosome, a membrane-bounded organelle that carries materials enclosed in the lumen or located in the endosomal membrane.
Identifier: GO:0016197
Synonyms: endosome localisation
Parent terms: is a vesicle-mediated transport; is a intracellular transport
Child terms with annotated genes: endocytic recycling (2); endosome transport via multivesicular body sorting pathway (13); retrograde transport, endosome to Golgi (2)
